Organism: Mus musculus
Source: Gene Ontology annotations
Aspect: biological process
Evidence codes: IDA direct assay; ISO sequence orthology

Genes annotated directly (3):
- Ripk3 (receptor-interacting serine-threonine kinase 3): acts upstream of or within, IDA (has input Glul) PMID:19498109
- Xrcc4 (X-ray repair complementing 4): involved in, ISO
- Mid1ip1 (Mid1 interacting protein 1 (gastrulation specific G12-like (zebrafish))): involved in, IDA PMID:20457939

Further genes annotated to more specific terms (1):
- Atpsckmt (ATP synthase C subunit lysine N-methyltransferase)

GO term: positive regulation of ligase activity
Any process that activates or increases the frequency, rate or extent of ligase activity, the catalysis of the ligation of two substances with concomitant breaking of a diphosphate linkage, usually in a nucleoside triphosphate.
Identifier: GO:0051351
Synonyms: ligase activator; up regulation of ligase activity; up-regulation of ligase activity; upregulation of ligase activity
Parent terms: is a positive regulation of catalytic activity
Child terms with annotated genes: positive regulation of proton-transporting ATP synthase activity, rotational mechanism (1)
